Organism: Homo sapiens
Source: Human Reference Atlas ASCT+B tables
Organ: fallopian tube
References: https://doi.org/10.1016/j.celrep.2021.108978

Gene markers (1):
- CD3E (CD3 epsilon subunit of T-cell receptor complex)

Cell type: CD4+ T-cell, fallopian tube
Located in: lamina propria of Fallopian tube intramural segment; lamina propria of Fallopian tube isthmus; lamina propria Fallopian tube ampulla; lamina propria of Fallopian tube infundibulum; lamina propria of Fallopian tube fimbria
